BIETTI CRYSTALLINE CORNEORETINAL DYSTROPHY
Homo sapiens, DisGeNET, all sources

UMLS: C1859486
Class: Disease or Syndrome

Score 0.3 or more (1):
- CYP4V2 (cytochrome P450 family 4 subfamily V member 2)

Score 0.1 to 0.3 (2):
ABCA4, KLKB1

Score below 0.1, mostly text-mined (9):
CYP2B6, TIMP3, EYS, CTNNA1, ERBB2, GCG, GOT2, FADS3, SCD
